GO term: DNA integration
Species: Bos taurus
Database: Gene Ontology annotations
Description: The process in which a DNA segment is incorporated into another, usually larger, DNA molecule such as a chromosome.
Identifier: GO:0015074
Parent terms: is a DNA metabolic process
Aspect: biological process
Evidence codes: IEA electronic annotation

Genes annotated directly: involved in, IEA (5):
NYNRIN A0A3Q1M9V7 KRABD2 GIN1 THAP9
